Organism: Homo sapiens
Source: Harmonizome dataset DisGeNET Gene-Disease Associations
Set type: disease
Association: gene-disease associations curated from genetic association studies
Measurement: genetic association by data aggregation from genome-wide association and other genetic association studies

Genes (12):
JMJD1C, UFD1, GP1BB, RREB1, BTK, TBX1, HIRA, SCN8A, SEC24C, COMT, IDUA, ARVCF

Gene list: Abnormality Of The Tonsils
An abnormality of the tonsils. (Human Phenotype Ontology, HP_0100765)
Link: https://www.disgenet.org/browser/0/1/0/C4021975
